Disease: Klippel-Feil syndrome 1
Species: Mus musculus
Database: Alliance of Genome Resources disease annotations
Description: A Klippel-Feil syndrome that has material basis in heterozygous mutation in the GDF6 gene on chromosome 8q22.
Identifier: DOID:0080589
Synonyms: KFS1; Klippel-Feil syndrome 1, autosomal dominant; Klippel-Feil syndrome 1, dominant type
Parent terms: is a autosomal dominant disease; is a Klippel-Feil syndrome
Evidence codes: IEA electronic annotation

Associated genes (1):
- Gdf6 (growth differentiation factor 6): implicated via orthology, IEA based on GDF6 (Hsa)
